Organism: Homo sapiens
Source: miEAA, NPInter mature

microRNAs (9):
hsa-miR-122-3p, hsa-miR-1253, hsa-miR-138-2-3p, hsa-miR-1827, hsa-miR-30c-1-3p, hsa-miR-30c-2-3p, hsa-miR-3202, hsa-miR-548q, hsa-miR-940

microRNA set: SLAMF8
